Organism: Candida parapsilosis CDC317
Source: Gene Ontology annotations
Aspect: biological process
Evidence codes: IEA electronic annotation

Genes annotated directly (1):
- BUB1 (protein kinase): acts upstream of or within, IEA

Further genes annotated to more specific terms (2):
CDC28, HRR25

GO term: regulation of homologous chromosome segregation
Any process that modulates the rate, frequency, or extent of homologous chromosome segregation, the cell cycle process in which replicated homologous chromosomes are organized and then physically separated and apportioned to two sets during the first division of the meiotic cell cycle. Each replicated chromosome, composed of two sister chromatids, aligns at the cell equator, paired with its homologous partner; this pairing off, referred to as synapsis, permits genetic recombination. One homolog (both sister chromatids) of each morphologic type goes into each of the resulting chromosome sets.
Identifier: GO:0060629
Parent terms: is a regulation of chromosome segregation; is a regulation of reproductive process
Regulates: regulates homologous chromosome segregation
Child terms with annotated genes: regulation of linear element assembly (2)
